Transcription factor: ZNF416 (zinc finger protein 416)
Species: Homo sapiens
Database: ChEA3, ARCHS4 co-expression library
Content: the 300 genes whose expression follows the factor's most closely across public RNA-seq samples

Co-expressed genes (300):
GCNA, IGHVIII-11-1, KNOP1P1, GDF9, ACTL8, NLRP13, DPPA3, NLRP9, NLRP4, OOSP2, KRTAP27-1, ACCSL, OOEP, DPPA5, RCL1, DPPA3P2, CFAP58, WEE2, TUBB8P7, TUBB8B, TRIM77, FGF18, FOXR1, ZP2, HAUS3,
TUBB7P, SSU72L3, ZP4, ZNF840P, GEMIN5, OR8G5, KPNA7, EBLN1, PADI6, FIGLA, ATG101, EIF4A3P1, FAM220A, BMP8B, CLP1, IZUMO1R, TUBBP5, IFRD2, BOD1, REC114, HNRNPA1P8, IGHEP1, TUBB8P10, NCAPD2P1, BTG4,
ATP5F1B, CDC20B, ABCC6P1, TUBB8P9, PAIP1, PCNA, NLRP11, ADAD1, PRAMEF11, KHDC3L, BCL2L10, TRIM77BP, BMP15, ZNF408, TAF4B, H1-1, SNRPB, RNF34, ZAR1L, DUXA, GRWD1, TUBB8, NATP, UNG, DDIAS,
ZIK1, SEC22C, HDAC2, FOXO1B, ZNF723, YWHAQ, OBI1, PPRC1, ZSCAN5B, APEX1, MRPL40P1, DNMT1, HPF1, YTHDF2, RBM4, HNRNPC, SRSF2, ILF2, PCP4L1, DLGAP5, PPIL1, PARL, ACTL6A, PRAMEF4, IMP3,
OIP5, PSMD14, DUXB, FBXO5, TPRX1, PROSER1, OTX2, PSAT1P2, SLC71A1, PSMC1P1, PRAMEF15, RASGRP1, HSF2BP, DPM1, TUBB8P4, IFT52, BCL9, NAA11, GADD45G, C1QBP, CCT2, UQCRC1, SLC25A38, KHDC1P1, DPH2,
EXOSC3, XKR8, CBLL1, DPRX, IL17B, PRAMEF19, NUFIP1, STK17A, TPRX2, H2AC9P, SOX15, HASPIN, SEC13, PTTG1, ZNF734P, KTI12, ZP3, TCL1A, PRAMEF22, RBM12, SARAF, ASS1P9, PDCD2L, GPR39, JAGN1,
IQUB, PRAMEF25, ZNF735, NXT1, NLRP5, PRAMEF5, TPRXL, MBD3L2, MSH6, HMGN1, MIER3, UHRF1, PLRG1, OR7C1, BRDT, TUBB8P6, PRAMEF18, DUTP8, FAM228A, HNRNPF, EIF4A3, SEC61A2, ZC3HC1, PKD1L3, NUDCD1,
AURKA, AMD1, PDCL3, TBX5, TBCC, OOSP1, CNBP, ZNF574, LEUTX, SKP2, PGAM1, MRPS26, PTGES3, MGAT2, PSMC2, RAN, GPN1, PMAIP1, ASF1A, PSMD2, ADO, PRAMEF6, EIF5, EMC8, PSPH,
NAA35, TMEM11, PRAMEF9, SHROOM2P1, ATP5F1A, ZSWIM3, CIAPIN1, PABPN1L, PSMA7, RNASE13, HSPE1-MOB4, ZAR1, MRM2, TAF7, KHDC1L, HDGFL1, YIF1A, TUFM, HSD17B10, MTX2, CDK7, SIRAL1, BCCIP, ZNF581, IWS1,
ZNF256, THOC3, SF3A3, ZNF134, CCNE1, SNRNP40, DTL, C1DP2, SLC6A5, RNPS1, GARS1, NONO, SUPT20HL2, DYNC1LI1, CYP2D8P, ARMC1, WDR18, PRMT5, ADIPOR1P2, GEMIN8P4, BRMS1, SLBP, PPP2CA, NCSTN, RPL7AP28,
HNRNPCL3, C1DP4, RPP38, SLC66A1, DIPK1C, NFXL1, TOE1, HMGN2, SRP9, ZC2HC1B, CDK5, ABT1, TSN, KLHL15, CDC25A, UTP18, ALOXE3, TPGS2, XRCC6, NLRP2, CCT3, VPS45, ALG2, GTF2B, TFG,
SH2D4A, ZNF668, ARMC2, MRPL3, TICRR, GNAI3, ALG1L15P, PSMB1, HTR3D, MED21, CCT4, TGIF1, TUBB, ELOF1, RPL5P7, POLDIP3, DHX15, ATG4A, SOHLH2, RCE1, MKRN6P, ZBTB24, CYP4F33P, TUBB8P11, NCBP2AS2
